# Stromal Cell Trachea CL:0000499

Organism: Mus musculus
Source: Enrichr library Tabula Muris
Set type: marker genes of a cell type
Resource: https://tabula-muris.ds.czbiohub.org/

Genes (93):
Igfbp7, Sparc, Dkk3, Clec11a, Abi3bp, Col3a1, Fxyd1, Tcf4, Lum, Ecm2, Ppic, Plxdc2, Ogn, Antxr1, Maged1, Fkbp10, Crtap, Ddr2, Cebpd, Col6a1, Gpm6b, Cpe, Mgp, Scarf2, Col5a2,
Chpf, Serpinf1, Prrx1, Reck, Tgfb3, Nfix, Lrp1, Laptm4a, Ctsk, Gem, Bgn, Nfia, Gfpt2, Aebp1, Gsn, Fbn1, Fstl1, Ckap4, Htra3, Lpar1, Col5a1, Serpinh1, Pkd2, Itm2a, Col6a2,
Col6a3, Ptgis, Pam, Scara3, Prelp, Fkbp9, Zbtb20, Loxl1, Rcn3, Timp2, Bicc1, Rnase4, Fndc3b, Mxra8, Prnp, Mmp2, Fgfr1, Timp3, Pcolce, Sdc2, Islr, Boc, Serpine2, Fkbp7, Calu,
Vasn, Cd63, Nfib, Col1a1, Ltbp3, Klf9, Twsg1, Tgfbr3, Dcn, Nbl1, Fhl1, Col1a2, Mrc2, Ltbp4, Cd302, Colec12, Apod, Ccdc80
